Transcription factor: TBPL1 (TATA-box binding protein like 1)
Species: Homo sapiens
Database: ChEA3 tissue library, heart
Content: genes co-expressed with the factor in samples of this tissue

Co-expressed genes (300):
DIMT1, CHMP2B, FAM3C, SFT2D1, ATG12, SUMO1, TMCO1, VCF1, EIF3J, TSN, GTF2F2, RAB1A, CAAP1, GOLT1B, ATG5, KCMF1, PUS3, EI24, SYF2, RAB11A, UFM1, AK6, SMNDC1, ERP44, EEF1AKMT1,
RBM7, PSMA4, MEAF6, AAGAB, TENT4B, CNOT7, CHMP5, CNIH4, ZCCHC10, DRAM2, DNAJC25, PPP2R5E, CNIH1, UBL3, RIPK2, SS18L2, GGPS1, TCP1, ZCRB1, POMP, ANKRD49, RTRAF, ZC3H15, C1orf52, URI1,
SNRNP27, ANAPC10, GGNBP2, SDF2, PHAX, SREK1IP1, FRG1, PERP, CCDC174, AIDA, TM9SF2, NUFIP1, FBXO45, TRMT6, CTBP2, CRIPT, ZBED11, MED7, TEX30, CCNY, DNAJC8, TRMT10C, C18ORF21, ALG5, CETN2,
IER3IP1, CWC27, DERL2, DNAJC2, ATG4C, PGRMC2, ABRAXAS2, PDCD2, CEP15, GTF2H5, C1D, YWHAB, OSER1, EIF2S2, OGFOD1, AP3S1, RAB9A, PWP1, DENR, ALG2, RWDD4, CDK7, ZNF706, SRP72, SPART,
SUB1, EBAG9, ATMIN, ZCCHC9, GTPBP8, MRPL13, RNF7, METTL5, MBD4, PSMA5, MTFR1, FBXO33, SPCS2, GSKIP, ORMDL2, ESF1, UQCC6, UBE2D3, GOLPH3L, SERP1, BUB3, CCDC28A, BLOC1S2, LSM8, C8orf76,
DBR1, DYNC1I2, MESD, BRIX1, TMEM243, RABIF, SPTSSA, CENPQ, TYW2, TOMM22, POLR3H, TM2D2, LSM6, PPIL4, TMA16, TMEM79, MRPL3, DENND10, NAT1, GTPBP4, HINT1, CYP2R1, CCDC59, ORMDL1, AGA,
EIF2AK1, RHEB, YEATS4, PPP1R8, YME1L1, C10orf88, ACP1, ARMC1, MRPL51, ISY1, DDX27, APTX, NGDN, ARF6, IFT25, CWC22, RLIG1, MZT1, TFB1M, TXNDC9, PPP3CA, UBLCP1, RPL36AL, TXN, GMCL1,
METAP2, PSMD1, ALG6, BID, SNRPB2, SAV1, MORN2, TTF1, PSMG2, DORIP1, VAPA, ENY2, EXOSC3, MED10, NDFIP2, ARL3, LAMTOR3, TSLIG3B, PFDN4, USP14, HARBI1, DCAF13, PIGM, TXNL4A, SHLD3,
KATNA1, NKAPD1, WIPF2, TAF13, ALKBH1, POLR1F, ANKRA2, FBXO11, NUDCD2, GSPT2, PDCL, TLK1, LMAN1, RBIS, STK24, PIN4, RPAP3, ARFIP1, PRPF40A, TAF5, CREBL2, RPF1, RPP40, JAGN1, EMC8,
BFAR, FBXO4, MTMR2, MEA1, IFT52, PYROXD1, SYS1, MTDH, B3GNT2, SNX24, RPS27L, FRG1CP, PSMC6, SEC61G, RAE1, GNAQ, ABI1, NSA2, ARL6IP6, PNO1, SNRPG, SSR1, TIMM17A, THAP1, TP53RK,
NOL7, RNF170, KDSR, NIP7, CISD2, DYNLT3, CHCHD1, HPF1, CNOT9, RWDD1, RER1, PSENEN, PIGX, VPS4B, SPATS2L, APEX2, PSMC1, CEP20, LTV1, POLR2K, SEC61B, ING2, UNC50, VCF2, GRSF1,
YARS2, ADK, IMMP2L, SMIM15, ETF1, ATP6V1E2, CMC1, OPN3, MAP3K7, NUCB2, SELENOT, HIKESHI, SUMO2, BLOC1S5, TMX1, ODR4, PSMD5, COMMD6, MFF, GPATCH11, ERG28, NDUFC2, PRELID3B, APOBEC3C, RCN2
